Organism: Candida albicans SC5314
Source: Gene Ontology annotations
Aspect: molecular function
Evidence codes: IBA biological aspect of ancestor

Genes annotated directly (1):
- CAALFM_C700310CA (uncharacterized protein): enables, IBA

Further genes annotated to more specific terms (1):
CAALFM_C601780CA

GO term: nitrate transmembrane transporter activity
Enables the transfer of nitrate ions (NO3-) from one side of a membrane to the other.
Identifier: GO:0015112
Parent terms: is a transmembrane transporter activity
Child terms with annotated genes: high-affinity secondary active nitrite transmembrane transporter activity (1)
